Organism: Xenopus tropicalis
Source: Gene Ontology annotations
Aspect: biological process
Evidence codes: IBA biological aspect of ancestor; IEA electronic annotation; ISS sequence or structural similarity

Genes annotated directly (4):
- hmces (5-hydroxymethylcytosine binding, ES cell specific): acts upstream of or within, IEA; ISS | involved in, IBA
- sprtn (SprT-like N-terminal domain): acts upstream of or within, ISS
- tex264 (testis expressed 264): involved in, IBA
- vcpip1 (valosin containing protein (p97)/p47 complex interacting protein 1): involved in, IBA

GO term: protein-DNA covalent cross-linking repair
The removal of covalent cross-link between DNA and a protein.
Identifier: GO:0106300
Synonyms: resolution of protein-DNA covalent cross-linking
Parent terms: is a DNA repair
